# Age when cancer first diagnosed 20007 raw

Organism: Homo sapiens
Source: Enrichr library UK Biobank GWAS v1
Set type: genes mapped to variants associated with a trait
Resource: https://www.ukbiobank.ac.uk/tag/gwas/

Genes (9):
- IRX1 (iroquois homeobox 1)
- PTPRQ (protein tyrosine phosphatase receptor type Q)
- ELAVL2 (ELAV like RNA binding protein 2)
- SLC44A5 (solute carrier family 44 member 5)
- NAGLU (N-acetyl-alpha-glucosaminidase)
- CSMD1 (CUB and Sushi multiple domains 1)
- GPRIN3 (GPRIN family member 3)
- OR7G1 (olfactory receptor family 7 subfamily G member 1)
- FMR1 (fragile X messenger ribonucleoprotein 1)
